resistance to chemicals: normal (hydroxyurea)
Candida albicans SC5314, Candida Genome Database phenotype annotations

Parent terms: is a resistance to chemicals: normal

Genes whose perturbation gives this phenotype (3):
- RAD18 (E3 ubiquitin-protein ligase): null, homozygous diploid, classical genetics PMID:39573927
- MMS22 (Mms22p): repressible, heterozygous diploid, classical genetics, repressing conditions (met/cys) PMID:26438292
- RFX2 (Rfx2p): null, homozygous diploid, classical genetics PMID:19252121
